# ketone body catabolic process

Organism: Rattus norvegicus
Source: Gene Ontology annotations
Aspect: biological process
Evidence codes: IEA electronic annotation; IEP expression pattern; ISO sequence orthology; ISS sequence or structural similarity

The chemical reactions and pathways resulting in the breakdown of ketone bodies, any one of the three substances: acetoacetate, D-3-hydroxybutyrate (beta-hydroxybutyrate) or acetone. Ketone bodies can be used as an energy source as an alternative to glucose. Utilization of ketone bodies in peripheral tissues involves conversion of acetoacetate to acetoacetyl-CoA, which is then converted to two molecules of acetyl-CoA.

Genes annotated directly (4):
- Acat1 (acetyl-CoA acetyltransferase 1): involved in, IEA; ISO
- Acat2 (acetyl-CoA acetyltransferase 2): involved in, IEP PMID:5116556
- Adhfe1 (alcohol dehydrogenase, iron containing, 1): involved in, ISS; ISO
- Oxct1 (3-oxoacid CoA transferase 1): acts upstream of or within, ISO | involved in, IEA; ISO

Genes annotated directly: involved in, IEA (4):
Bmp8b Bmp8a Oxct2a Oxct2b

Identifier: GO:0046952
Synonyms: ketolysis; ketone body breakdown; ketone body catabolism; ketone body degradation; utilization of ketone bodies
Parent terms: is a small molecule catabolic process; is a fatty acid derivative catabolic process
